Organism: Homo sapiens
Source: COMPARTMENTS (Jensen lab), experiments channel; confidence from 1 to 5
Aspect: cellular component

Genes annotated directly (1):
- ABCD3 (ATP binding cassette subfamily D member 3): confidence 5, HPA

Genes annotated directly: confidence 2, HPA (909):
SYT13, GPR180, DNAI1, PECR, EVA1A, PMM1, UPP1, MYO5B, PTPRN2, PLPP5, SNX21, HEXIM1, TRAF3IP2, LSM1, CNTF, CSK, FGFR2, TMEM248, MYL6B, PATL1, NFE2L3, HERC2, IPO5, MAN1B1, ATP8B4,
TRAF7, ARMCX4, WDR54, RCN3, WASHC3, IFIT2, TSLIG3B, RFX1, SMARCD1, PUSL1, CKAP4, IZUMO4, PKN3, GPR174, CCDC32, AZIN1, IRAK3, SAMD11, STN1, ATP6V1B2, CNPY4, LCMT2, SLC66A1, CPQ, SCRN3,
LLGL2, USP40, PACRGL, ZMYND19, METTL6, DTWD1, TBXAS1, IFNGR1, SH3BGRL, IQSEC1, TFAP2B, SAMD9, ZMAT2, ACOT8, IFT38, DIRAS3, RAB7A, SNX8, LIMD2, ZNF569, CHTOP, LBX2, ITPRIP, OAZ1, TSLIG3A,
TMEM234, HILPDA, FBXW11, MRPL55, KCNK1, EPS15L1, CDC42SE2, ENTPD4, POU2F1, PGD, PAXIP1, GAPDH, RAB11FIP2, PHKA1, AP1M2, COMT, STK4, MITD1, AUP1, SNX6, POLR3H, CTNS, LRP2, BAG5, NACC1,
DCP1B, COLGALT1, ZNF710, RRAGC, INTS11, HMOX2, STX7, DIAPH2, ABCD2, SIAE, NOP53, CDH12, FGD6, TRAPPC14, BTK, SEC23A, YIPF4, AGPAT4, AGK, AMBRA1, RFFL, TRPC1, SAMD10, CHEK1, ACRBP,
SYTL3, DEPP1, STIM2, MRPL17, PPP3CC, TOR1AIP2, TMED2, TACSTD2, GGA1, PRUNE2, FMNL3, MYOF, CEMIP2, CCDC14, TMC7, TMEM25, LAMA5, ZGLP1, CALB1, URM1, SOS2, ZNF302, CDK5RAP3, APLP2, SPA17,
PODXL, DZIP3, UNK, GLI3, SPINK4, COPS2, L3HYPDH, TMEM181, ZNF574, SPMIP3, KLHL38, SYT2, STARD3NL, AP2A1, VAMP7, SEC24B, CHD2, USPL1, ZNHIT3, C1QTNF12, RET, UBA6, LURAP1, BAAT, SMARCA2,
SPTAN1, IRF2BP1, IPO9, CSRNP1, UPF3A, MAF1, WAPL, RAB14, UPP2, RSU1, JRKL, SLC4A1AP, NIF3L1, LOXL4, RABEPK, YWHAG, RAB30, PLIN3, EPN2, TMEM231, HDAC1, FZD3, CIC, PIGG, ZFYVE16,
ATP7A, NUFIP2, DMPK, MMRN2, ALYREF, RAB12, REPS1, MAD2L1BP, MTFR2, AP1G1, PHB1, GAB1, COL8A1, RUVBL1, KCTD8, GPR17, KASH5, JCAD, CALCOCO1, FKBP10, SAE1, SNRK, PBXIP1, TMEM131L, DRC5,
UBA5, ZFPM1, ITPKA, PTAFR, VBP1, TMEM106B, ASPN, ABHD3, MAML1, DRAM2, EEA1, INSR, PTPRZ1, ARHGEF25, LAMTOR1, DCP2, SHISA2, ATP23, ERGIC1, SLC25A17, MOSPD1, VPS9D1, EREG, GALNT8, PHC3,
RUNX1, FAM78A, SEMA3A, PRR15, TPK1, RBM6, DLC1, PHOSPHO2, GRIPAP1, EIF4E, TAF5, ZNF613, CTSS, SLF2, PBX4, CDK19, COLGALT2, STAP1, NXPE3, TMEM39A, CPEB4, NCS1, FAM177A1, CLIP4, GRM1,
MTHFSD, DOLPP1, RABGGTB, CDC42BPA, ABCA1, CFAP96, NAA35, NCLN, NCAN, TGFBR1, DESI2, SCP2, PGBD2, PLA2G7, STK11IP, BARD1, TRIM69, ARCN1, VCAN, VAV1, SCAMP2, GCNA, PDZK1, ITIH1, AP4B1,
GLRX2, TMEM164, BICD1, MYD88, E2F3, RGMA, COX16, P4HA2, ZFHX3, KIAA1328, DTX4, ZP4, GSTM2, EDC4, COG7, TMEM131, VWCE, IGF2R, ARHGAP30, GTSE1, SPOCK1, UBR1, PSMB10, TRMT61B, WDR83,
ARL14EP, JMJD4, MSH6, CROT, RBSN, ADAM19, SLC7A5, PHAX, CA13, WDR46, NMB, SHLD1, DDX31, NDFIP2, SQLE, DTL, NSDHL, TMEM184C, TOX4, SLC43A1, NECAP1, SYT14, GFRA3, YBX1, ANKFY1,
FAM43A, RASA2, VLDLR, RGL1, TAOK1, SAFB2, VPS35, PPP1R15A, BYSL, DNM1L, NUP35, SNX3, SLC38A9, ZNF148, CLINT1, KIAA1143, ZPR1, AFTPH, CD68, CD82, SP2, KRIT1, LAMC1, CAPN5, CTSF,
PHLPP2, ERGIC2, ZDHHC17, LUZP1, SEC24D, ERV3-1, RPTOR, PNPLA2, DPY19L4, MRPS24, EIF1AD, BZW1, MISP, TAF1A, CHMP2A, GLIPR2, HIP1, ACOX3, IQGAP2, LHFPL2, TLCD2, EIF4G1, SPNS1, RPIA, BPIFB2,
CLTB, RANBP17, ZMIZ1, TTC4, SNX17, SOCS6, GNG2, ARFGAP1, TRIM33, MPP4, ITPR1, USP5, B4GAT1, RAB5C, GARNL3, TMTC4, HBP1, RSPH3, SEC23B, ZNF644, TMEM165, POLB, HECW2, NUS1, ARHGAP1,
SLC39A3, PLPP6, ATP13A1, PRICKLE2, GAD1, CSTF1, TMEM41B, ST3GAL3, GPBP1, SH3BP5L, GRHL1, TRIM50, GPC6, ZCCHC17, CMTM4, CLEC16A, KIAA1586, PCBP1, ARHGEF3, SZT2, PCDH17, CSNK1G2, MRPL50, SLC35F6, SNX22,
PAIP2, CYSRT1, RNF6, CUL1, TRIM65, SLC15A3, EIF5A2, FBXL2, TNPO3, SIKE1, AGA, GFPT2, BLOC1S4, CLOCK, SCAMP4, APBA3, SLIT2, XKR4, PRKAR2A, SLC44A2, RNF157, AURKAIP1, THOC3, SLC7A6, MAN1C1,
EML2, MRAS, JTB, COL14A1, APC, ZNF37A, COL5A1, CSTF2T, ADAM10, PPIP5K2, PIGQ, TGFA, FYRD1, CAVIN1, DNAJC22, RFC3, NHERF1, MEF2C, ECHDC3, SLC22A23, GLI1, MTA3, CELF2, ADHFE1, ASPSCR1,
PDGFA, RAB11FIP5, ZNF133, CLTC, DAB2, BAG6, ZDHHC13, FCSK, GUCY1B1, ABHD5, UBIAD1, RUNDC3A, PTOV1, FAM89A, GSK3A, EXOC6, CDK9, AACS, TUFT1, SLC38A5, GPC4, IGF1R, TSPAN14, SLC25A25, DAG1,
MAST1, PRIM1, GSTK1, AGPS, UBE3D, DLG4, ARFIP1, ESPN, POLDIP3, FSTL1, PHACTR2, TNRC6A, SLC35B2, RBMS3, VPS37D, CCDC182, G6PD, RPS6KC1, LNX2, ANAPC1, RNF149, PPHLN1, BSDC1, ZNF132, RAB20,
TGFB3, GSAP, ME2, APOA1, PLAGL1, CDKL3, ZNF638, SLC6A15, EXOC2, RABEP1, TRIM44, EDA, SLC38A2, ZNF614, CAAP1, PTGR3, AADAT, CCN3, TIPIN, DMP1, DACT3, CC2D1B, MANBA, SYT4, POLN,
UBTD1, SLC22A15, SEMA4D, FIGN, ALDH1B1, EMC1, PELI3, PITPNM2, SQSTM1, PPP1R21, ANKRD26, ARV1, EIF2B3, SHOC1, AGFG1, BCS1L, CCDC190, NUDT5, SARNP, CHPF, ARMC8, COL4A2, TOB1, PRR4, CBS,
MCM3, ANLN, SLC35B3, EPB41, RAB11FIP3, SHISA3, FTO, SCCPDH, PEX19, SIRT7, P4HA1, PTPN9, PTK2, SNX16, REX1BD, OSBPL8, ITM2B, AMACR, CKAP2L, ARHGAP15, PRCC, POLE2, CGRRF1, TMSB4X, EDC3,
DIDO1, MIB1, PMAIP1, PLD5, ZDHHC20, FOXK2, RSBN1, PLTP, ABHD2, JAZF1, IFI30, PLIN1, PSAP, INPP1, SMYD4, ARHGEF33, SETDB1, HSD3B7, NCOA6, TIPRL, DUSP22, KCNF1, SMUG1, LBH, ZNF891,
UNC80, SRFBP1, TP53I3, NEURL1B, STAM2, EXOC7, SMYD3, CALCOCO2, NME6, SLC30A2, CLCC1, TAGLN3, SEC24C, CLNK, PLA2G15, SLC12A4, S100A4, PTX3, DERL3, ESPL1, FAM219A, SPATC1L, ANKRD13C-DT, ATP6V1A, BCCIP,
RTCB, BRD10, RNF26, CITED4, FAF2, MEF2D, HSD17B13, GAL3ST1, ALDH3A1, CD63, BCO2, DMC1, SLC27A4, RALY, KLF5, EPHX4, SAYSD1, MSMP, KIN, NIT1, CRADD, CNTN1, POR, BTBD3, CTSZ,
DNASE1, MTA1, IL13RA1, PLOD1, NTAQ1, PREX1, CFAP157, COL4A1, ARMH3, MAP4K2, COL25A1, VPS26B, GOLGA1, CDKN1A, KMT2E, PRRC1, CA4, LAMTOR2, SLC6A3, GOLGA4, PODXL2, PALM, CDC5L, ST3GAL2, P3H1,
RAB3D, LMX1A, PPP6R2, DGKD, PDXDC1, IQCC, ITGA7, WDR48, NBN, ZFP90, TCEA3, PPA1, SEC31A, FBXO43, GRK4, RNF135, FAM220A, LAMTOR4, HAVCR1, ATF4, ANKRD13B, PEX13, TEP1, GPR183, CHP1,
PLCG2, SAAL1, CTSB, LAMB2, ZC3H10, LY96, RPRD2, HMCN2, PIP4K2C, IQSEC2, VPS37A, TP73, NSUN7, ZNF540, ATXN7L3, SHROOM1, MEX3C, SLC22A14, AP2A2, SLX9, DNAJC16, NOP16, CFAP54, ZNF81, TYRP1,
GRK2, DENND4C, CA11, CD83, PRKG1, TRUB1, COL1A1, DPP7, DDX6, ZFAT, COPB1, GYG1, TREM2, ZSWIM1, C1orf54, SART3, TMEM129, OXLD1, ELMO1, MUC1, SLC26A2, MRPL34, PSME3IP1, SLC12A6, CAMLG,
EVI5, GULP1, ABCG1, ATXN7L2, GUSB, TRAF3IP3, COL21A1, YIF1A, FAM13A, STAM, AHNAK, IGFBP3, IGF2, ZNF213, VWA8, VPS29, ZNF326, PXMP4, CPSF2, TTC33, MANSC1, MBNL3, CEP63, SLC20A1, GCNT3,
PIK3R4, HEATR4, MVB12A, NAP1L3, KIAA1614, ZFP36, CALM1, IFT172, TBC1D8, PRRC2A, ECI2, ADAT1, CNIH1, TPD52L2, PLK4, STPG3, XPO1, ELFN2, VWF, SOCS7, ETFB, LSM4, SNX2, NECAB2, ITSN2,
GPRC5B, PEX1, WNT2, SLC9A6, NELFCD, PRDM10, CEBPZ, ITGAE, CAV2, PIGP, DNMT3B, NRSN2, HECTD4, LDHA, HSD17B11, SBNO1, RNF144A, PROCA1, STEAP2, BMAL1, RLIG1, EPS15, MFSD8, HDHD2, INHBE,
MMP2, CTDSPL, THAP7, ATP11A, MAK16, GAK, GZMB, PLEK2, GSPT1, PORCN, CD276, TDRD5, MUC3A, PPP5C, ACBD5, IL31RA, MAPK8IP3, ACOX1, AXIN1, SLC45A3, RUFY1, SMPD2, QRSL1, ANKRD29, NYAP1,
B3GALNT1, AASS, SDF2, SMU1, SPOPL, F3, RAB29, GFRA2, KCNQ5

Genes annotated directly: confidence 3, HPA (39):
- RAB11FIP1 (RAB11 family interacting protein 1)
- SFXN4 (sideroflexin 4)
- CCN2 (cellular communication network factor 2)
- PICALM (phosphatidylinositol binding clathrin assembly protein)
- GRN (granulin precursor)
- MIA3 (MIA SH3 domain ER export factor 3)
- HFM1 (helicase for meiosis 1)
- RANBP6 (RAN binding protein 6)
- DYRK4 (dual specificity tyrosine phosphorylation regulated kinase 4)
- PEX14 (peroxisomal biogenesis factor 14)
- ZNF266 (zinc finger protein 266)
- GPRC5A (G protein-coupled receptor class C group 5 member A)
- CCDC146 (coiled-coil domain containing 146)
- HGS (hepatocyte growth factor-regulated tyrosine kinase substrate)
- FYN (FYN proto-oncogene, Src family tyrosine kinase)
- WDTC1 (WD and tetratricopeptide repeats 1)
- HSD17B4 (hydroxysteroid 17-beta dehydrogenase 4)
- GIGYF1 (GRB10 interacting GYF protein 1)
- LSM14B (LSM family member 14B)
- MARVELD3 (MARVEL domain containing 3)
- SEC23IP (SEC23 interacting protein)
- SNX1 (sorting nexin 1)
- PSMD6 (proteasome 26S subunit, non-ATPase 6)
- FAAP24 (FA core complex associated protein 24)
- TFRC (transferrin receptor)
- ACAA1 (acetyl-CoA acyltransferase 1)
- CAT (catalase)
- OXR1 (oxidation resistance 1)
- JAG2 (jagged canonical Notch ligand 2)
- VPS26A (VPS26 retromer complex component A)
- PLCH1 (phospholipase C eta 1)
- VTI1B
- GTPBP2 (GTP binding protein 2)
- CTSA (cathepsin A)
- AP2B1 (adaptor related protein complex 2 subunit beta 1)
- KCNG1 (potassium voltage-gated channel modifier subfamily G member 1)
- METAP1D (methionyl aminopeptidase type 1D, mitochondrial)
- CLTA (clathrin light chain A)
- STX16 (syntaxin 16)

Genes annotated directly: confidence 1, HPA (255):
NUDT2 ELMO3 SIX5 TFF2 ATXN1 TM4SF18 LITAF MYBBP1A XK KBTBD4 CRYZ DNAJA3 DDI2 PSMA4 SLC30A1 NSMCE1 SENP5 DDX51 ZBED10P RAPGEF2 NOVA1 PHKG2 HMGN5 NEGR1 SDCBP
INTS13 RRAGB PLD3 SF3B4 RUNX3 ACSS2 ZNF687 ADAMTS19 ZBTB37 C1QC IDO1 TYW2 HSPBP1 BORCS5 POGLUT3 RAB11A LIPT2 KCTD17 SYBU AKAP9 PRICKLE4 FKBP9 MYEOV PAK2 MTNAP1
TRIM8 HAT1 ZG16B DAP POLI LNP1 FBXW7 ZDHHC24 S100B TPI1 TM9SF3 YIPF6 GSKIP ASB7 SFMBT2 CCDC110 TRIP10 BICDL1 TFAP2A LPCAT4 ZNF366 LBP PVR PEX3 ANAPC15
AZI2 SENP8 GPR108 IGFBPL1 CHUK TFDP2 DCAF16 GRB10 NPL APEX2 ZNF618 TSPAN12 MMP16 SIRT6 MAX SIAH2 GAL TM2D2 LAPTM4B SLU7 CAPZB FANCD2 SFRP5 TMEM182 RFX3
DECR2 C4BPB TBC1D9 SLC19A2 VPS36 IFNE CDH1 CARD10 ZNF536 MTPAP TCTN2 C8orf33 DHRS4 TSPO DPF2 TMT1B CREM BTG2 TRIM7 ENTPD8 P4HTM FOXN2 NAB1 STX12 DBF4B
PRR22 DCUN1D4 ELK3 ZNF526 DZIP1 ECT2 KANSL3 OSTM1 ULBP2 SALL4 PPFIA3 HPSE MSH2 CD38 CPE TBCK METAP1 RPL7A OLR1 KIAA1549L HOOK2 PDE9A PCOLCE IRX1 STAC2
RAD1 LIG1 TOR1A TUSC2 C9orf85 PLEKHM3 PSMD14 TMEM87B QSOX2 AGTRAP KAZN ARHGAP36 OAS2 ZDHHC7 BEND7 CLN6 SRD5A3 ATP6V0A1 TCEANC APP PPOX SULT2B1 COG4 PRKCD RNF121
KLHDC3 TMEM150A ZNF181 EVI2B ATG2A CEP131 ZXDC ACHE PGS1 ENTREP2 NUP214 SV2C TSEN54 CCDC18 MMP7 BTN3A1 POGK LAMA3 CDK5R1 ATP8B2 ZFAND3 TGM1 RHPN2 NUP62 TMEM192
PRTG SEPHS2 PDGFRB SLC6A8 TBC1D22A NFS1 RRAGA HIP1R TIGD6 ALPK2 MLST8 RAB6A CABLES2 DENND5A PRNP CASZ1 SYNC QSOX1 CTSH EFR3A SLC39A10 PTPRC TESMIN VMA22 LSM8
SERINC5 FBXO46 CD47 SMAP2 LPL LGALS3BP FOXM1 GLB1L2 RUSF1 CENPBD1P FAM32A COG2 NAXE EVL CDC25A ZNF750 CCNL2 TMUB2 GYPC YIPF3 DACH1 MAN2B1 PKP1 MTHFD2L VPS37C
PRPF38B RABEP2 CLCF1 TRA2A FAM114A2

Genes annotated directly: confidence 4, HPA (4):
- TFG (trafficking from ER to golgi regulator)
- FUT4 (fucosyltransferase 4)
- EIF4ENIF1 (eukaryotic translation initiation factor 4E nuclear import factor 1)
- ANKRD2 (ankyrin repeat domain 2)

Term: vesicle
Any small, fluid-filled, spherical organelle enclosed by membrane.
Identifier: GO:0031982
Parent terms: is a membrane-bounded organelle
